Organism: Homo sapiens
Source: ChEA3 tissue library, breast
Content: genes co-expressed with the factor in samples of this tissue

Co-expressed genes (300):
ZNF665, C2orf81, NANOG, CA5A, RP11-111M22.2, RPS6KA5, ACBD7, ZNF556, SAG, KIF6, SMIM31, ZNF383, ZNF554, WDR31, IDO2, ZNF674, GEMIN6, MORN3, NMNAT1, ZIM3, PSPN, RP11-307A17.2, HYKK, ATP1A4, DRAXIN,
ZNF850, IZUMO1, NPFFR1, HAP1, GTF2IP7, SLC26A8, ZNF716, CCR4, CLNK, LYRM7, HAMP, TMEM266, KCNA7, MCF2L2, RP1-296G17.3, CTD-2521M24.4, USHBP1, C2orf92, CFAP221, LRRC57, OR7D2, ZNF321P, OLA1P3, SNX29P2, C5AR2,
LRMDA, ZNF793, ZNF549, RP11-15G8.1, ZNF891, LRRTM4, KCNG4, SLC4A5, AICDA, MTND4P30, CHST12, RP11-169L17.3, KIR3DX1, MPLKIP, AP006285.1, AP006285.2, AP4S1, ZNF774, ZBTB8B, SLC35E3, VSIG1, DAPK2, RP11-58E21.1, RP11-586D19.1, TMEM236,
UQCRHL, PPP5D1P, SEC14L6, ZNF396, MSANTD1, INMT, NOS2P3, DHODH, BCL2L14, AC016712.1, RP11-646I6.3, CYB5R5, SLC36A2, DPY19L2P2, CATSPERG, ZNF506, ZNF283, MTCO1P25, CNR2, HINFP, SCN3B, PRKN, ZKSCAN3, CHST6, AC156455.2,
RP11-10O17.1, MED9, RP11-74M13.4, ZNF483, SLC7A14, CATSPER2, KCTD19, GALR1, MTO1, LASP1NB, PATE4, PCDHGA6, CCL16, MYL10, LRTOMT, ZNF713, ASB18, ZFPM2, RNF125, FFAR4, RP11-455G16.1, MS4A10, PRR23C, RP13-198D9.4, PNLIPRP1,
CHRNA7, PRND, MYT1L, RILPL2, ZBTB8A, CASP16P, RP11-2I17.1, PRDM7, ZNF829, HRH4, CA14, RP11-124D2.7, LRRC19, C16orf95, SPEF2, ZNF765, FAM221A, MRLN, LRRC2, MTFMT, CROCCP3, POLN, FRRS1L, NOS1, AGBL4,
AL354828.2, MDS2, RP11-308D16.2, ZNF445, LILRA2, CDHR4, ODAPH, TSPAN10, TSLIG3C, ZNF766, AIRE, GPR82, ZNF99, RP11-231P20.2, MEIOC, ABHD12B, CEACAM22P, CRYZL1, RAD51D, AC025335.1, RAD9B, TLCD3B, CFAP92, KLRD1, SLC24A4,
ZNF490, TMEM192, ABRAXAS1, RP5-859M6.1, NPHP1, PKD1L2, SIGLEC8, FOXL2NB, C17orf75, CRPPA, DNAL1, ALG11, SLC5A5, ZNF844, CRYBB2P1, BNIP3P28, ZNF347, LILRA5, TCEANC2, IGHVII-30-43, CCDC38, CCDC27, ACOT11, OLA1P2, RP11-444E17.6,
FAM153B, GTF2IRD2, DNAH9, SLC27A5, SLC47A1, LRRC36, FAM9B, NPAP1P3, KLHL33, TOGARAM2, SLC6A20, FRMPD1, C2CD3, PTGES3L, ZNF382, DACT3, RP11-266I3.1, MANSC1, CTD-2547L16.3, LINC02210, MRPS17P1, AS3MT, GABPB2, CYP3A5, SLC25A34,
METTL2B, PCDHB1, MIR9-1HG, GOLGA6L22, CRX, MOGAT3, ATCAY, AKR7L, LCTL, EFCAB11, SPACA9, TYW5, TSSC2, TVP23C, ZNF835, TMEM116, RP11-286N22.8, PLCXD1, ZNF568, CDH8, ZNF225, CFAP97D1, OTOA, GMEB1, SYT5,
RP11-339B9.1, RP11-570L14.1, CYP17A1, CTD-3088G3.8, PIGP, FBXO48, ZNF90P3, DDX25, SPMIP8, TMEM130, TRMT9B, EYS, ZNF430, SLC51A, RP11-44F14.1, ST8SIA5, ASPA, FCAR, RASEF, OPRD1, CCDC30, NIBAN3, LAIR1, ZNF345, RASGRP3,
C4orf36, ZNF726, UNC80, FAAP24, RP11-820K3.3, MAP3K15, AKAP6, NKAP, CTD-2311M21.2, NLRP12, CDH7, AC111200.2, DDX50P1, AC110926.4, PRKG2, MAST1, FGF13, CACNB4, GSG1, CCNB3P1, ONECUT3, OPA3, XPNPEP3, DCDC1, ZNF8

Transcription factor: TCF23 (transcription factor 23)
